Curated Gene Ontology annotations of one organism
Evidence codes: ISS sequence or structural similarity

extracellular region (cellular component, GO:0005576)
- galA (Probable arabinogalactan endo-beta-1,4-galactanase A): located in, ISS
- faeA (Feruloyl esterase A): located in, ISS PMID:9406381

arabinogalactan endo-1,4-beta-galactosidase activity (molecular function, GO:0031218)
- galA: enables, ISS

feruloyl esterase activity (molecular function, GO:0030600)
- faeA: enables, ISS PMID:9406381

cell wall macromolecule catabolic process (biological process, GO:0016998)
- faeA: involved in, ISS PMID:9406381

pectin catabolic process (biological process, GO:0045490)
- galA: involved in, ISS
- faeA: involved in, ISS PMID:9406381

xylan catabolic process (biological process, GO:0045493)
- faeA: involved in, ISS PMID:9406381

Organism: Aspergillus tubingensis
